Gene list: PMC10622993__F2
Species: Homo sapiens
Database: Harmonizome dataset PFOCR Pathway Figure Associations 2024
Description: Common signaling pathways and ALDH1 expression in CCA (Pathway Figure Optical Character Recognition, )
Study: PMC10622993
Link: https://pfocr.wikipathways.org/figures/PMC10622993__F2.html
Set type: pathway
Association: protein-pathway associations extracted from figures in published literature
Measurement: association by literature curation

Genes (13):
APC CDH1 CDH2 CTNNB1 EBP EGFR GSK3B LRP5 MTOR SMAD2 SMAD3 SMAD4 TGFBR1
